Organism: Xenopus tropicalis
Source: Alliance of Genome Resources disease annotations
Evidence codes: IEA electronic annotation

Associated genes (1):
- lmnb1 (lamin B1): implicated via orthology, IEA based on LMNB1 (Hsa), Lmnb1 (Mmu)

Disease: typical adult-onset autosomal dominant demyelinating leukodystrophy
An adult onset demyelinating leukodystrophy characterized by autonomic abnormalities, pyramidal and cerebellar dysfunction, and symmetric demyelination of the CNS, presenting in the fourth or fifth decade of life, and that has material basis in a heterozygous tandem genomic duplication on chromosome 5q23 that results in an extra copy of the lamin B1 gene (LMNB1), but also alters regulatory sequences that affect expression of other genes.
Identifier: DOID:0060785
Synonyms: ADLD; adult-onset autosomal dominant demyelinating leukodystrophy; adult-onset autosomal dominant leukodystrophy; adult-onset leukodystrophy; autosomal-dominant or late-onset type Pelizaeus-Merzbacher disease; multiple sclerosis-like disorder
Parent terms: is a autosomal dominant disease; is a adult onset demyelinating leukodystrophy
